Gene set: negative regulation of multi-organism process (GO:0043901)
Species: Caenorhabditis elegans
Database: WormEnrichr library Coexpression Predicted GO Biological Process 2018
Set type: genes predicted for the term from their co-expression with genes already linked to it

Genes (200):
aat-5, abts-3, aex-3, aka-1, alx-1, amt-3, arx-2, atf-7, bar-1, bath-44, bre-3, bug-1, C01F1.6, C04B4.2, C18B12.4, C18B2.4, C24A8.6, C36A4.4, camt-1, ccch-1, cdc-48.1, cdka-1, cebp-1, ceh-18, cgt-3,
ckr-2, clp-4, ctns-1, cyb-2.1, cyb-2.2, cyld-1, dab-1, daf-16, daf-18, daf-3, daf-4, daf-5, dagl-2, daz-1, dgk-1, dkf-2, dlk-1, dop-2, dop-5, drap-1, dyn-1, eat-6, egl-10, egl-19, egl-2,
egl-4, egl-8, eif-2A, exc-7, F01G4.6, F18H3.4, F21D12.3, fath-1, fbxl-1, fog-1, frm-3, gap-1, gap-2, gbb-1, gei-17, gen-1, gpa-3, gpb-1, gpcp-1, grk-2, hda-4, hif-1, hlh-11, hrdl-1, hxk-1,
ida-1, ikke-1, ipla-2, jnk-1, kcc-2, kin-1, kin-4, let-70, let-92, lgc-39, lgc-56, lin-14, lin-45, lin-59, lip-1, lst-4, mef-2, meg-2, mek-1, mel-26, mex-5, mex-6, mgl-2, mnk-1, mom-2,
mrp-2, nca-2, ncr-1, ncx-4, nhr-6, nipi-3, nkb-1, num-1, nxf-1, olrn-1, pak-2, paqr-1, pde-2, pde-3, pde-4, pdfr-1, pgm-3, pie-1, pitr-1, pkc-1, plc-1, plin-1, plpp-1.1, plst-1, pos-1,
ppm-2, prk-1, ptl-1, ptr-2, puf-5, puf-6, pup-2, pyk-1, pzf-1, qui-1, rab-5, rabx-5, rbf-1, ric-7, rimb-1, rml-1, rnp-1, scpl-1, scrm-1, sel-11, sip-1, skn-1, slfl-5, sma-4, sma-9,
sms-1, spn-4, sqv-5, sqv-7, srdf-3, syd-1, syx-2, szy-4, T09F3.2, tat-1, tat-2, tax-6, tbc-8, tmc-1, tom-1, tpa-1, trk-1, trp-2, tub-2, uba-1, ubc-8, ulp-4, unc-10, unc-103, unc-108,
unc-11, unc-13, unc-14, unc-16, unc-18, unc-2, unc-49, unc-51, unc-53, unc-57, unc-64, unc-7, unc-79, unc-80, unc-9, unc-94, upp-1, wdr-23, wip-1, zer-1, zfh-2, zfp-1, zif-1, zip-2, zyg-11
